# CAL120

Organism: Homo sapiens
Source: Harmonizome dataset CCLE Cell Line Gene Mutation Profiles
Set type: cell line
Association: gene-cell line associations by mutation of gene in cell line
Measurement: gene mutation by hybrid capture sequencing

disease: adenocarcinoma, breast (Cell Line Ontology, CLO_0002179)

Genes (63):
- AAK1 (AP2 associated kinase 1)
- AKAP12 (A-kinase anchoring protein 12)
- AKAP4 (A-kinase anchoring protein 4)
- APC (APC regulator of Wnt signaling pathway)
- BCR (BCR activator of RhoGEF and GTPase)
- CARD11 (caspase recruitment domain family member 11)
- CDK11A (cyclin dependent kinase 11A)
- CDK18 (cyclin dependent kinase 18)
- CEP43 (centrosomal protein 43)
- CLTCL1 (clathrin heavy chain like 1)
- COQ8A (coenzyme Q8A)
- CREB3L2 (cAMP responsive element binding protein 3 like 2)
- CSF1R (colony stimulating factor 1 receptor)
- CYP24A1 (cytochrome P450 family 24 subfamily A member 1)
- DAXX (death domain associated protein)
- EIF2AK2 (eukaryotic translation initiation factor 2 alpha kinase 2)
- EP300 (EP300 lysine acetyltransferase)
- EPHA3 (EPH receptor A3)
- EPHA6 (EPH receptor A6)
- FANCG (FA complementation group G)
- FGFR3 (fibroblast growth factor receptor 3)
- FN1 (fibronectin 1)
- FOXO1 (forkhead box O1)
- FOXO4 (forkhead box O4)
- GRIA3 (glutamate ionotropic receptor AMPA type subunit 3)
- GUCY2C (guanylate cyclase 2C)
- HIPK3 (homeodomain interacting protein kinase 3)
- HNF1A (HNF1 homeobox A)
- HNRNPA2B1 (heterogeneous nuclear ribonucleoprotein A2/B1)
- HSP90B1 (heat shock protein 90 beta family member 1)
- ILK (integrin linked kinase)
- ITGB1 (integrin subunit beta 1)
- ITPR2 (inositol 1,4,5-trisphosphate receptor type 2)
- KDM6A (lysine demethylase 6A)
- KLK7 (kallikrein related peptidase 7)
- LRP1B (LDL receptor related protein 1B)
- MAML3 (mastermind like transcriptional coactivator 3)
- MAP3K14 (mitogen-activated protein kinase kinase kinase 14)
- MAPK11 (mitogen-activated protein kinase 11)
- NAV3 (neuron navigator 3)
- NCAM1 (neural cell adhesion molecule 1)
- NCOA3 (nuclear receptor coactivator 3)
- NEK3 (NIMA related kinase 3)
- NPR1 (natriuretic peptide receptor 1)
- NSD3 (nuclear receptor binding SET domain protein 3)
- PAX5 (paired box 5)
- PDE4DIP (phosphodiesterase 4D interacting protein)
- PIK3C2G (phosphatidylinositol-4-phosphate 3-kinase catalytic subunit type 2 gamma)
- PRKDC (protein kinase, DNA-activated, catalytic subunit)
- RAPGEF2 (Rap guanine nucleotide exchange factor 2)
- RECQL4 (RecQ like helicase 4)
- RPS6KA5 (ribosomal protein S6 kinase A5)
- STK25 (serine/threonine kinase 25)
- STK31 (serine/threonine kinase 31)
- TENM1 (teneurin transmembrane protein 1)
- TIE1 (tyrosine kinase with immunoglobulin like and EGF like domains 1)
- TMEM123 (transmembrane protein 123)
- TP53 (tumor protein p53)
- TP63 (tumor protein p63)
- TRPS1 (transcriptional repressor GATA binding 1)
- TTN (titin)
- URB2 (URB2 ribosome biogenesis homolog)
- VEGFC (vascular endothelial growth factor C)
